Organism: Homo sapiens
Source: Harmonizome dataset TargetScan Predicted Conserved microRNA Targets
Set type: microRNA
Association: target gene-microRNA associations predicted using conserved miRNA seed sequences
Measurement: association by computational motif search

Genes (214):
TMTC4, BRWD1, LIN9, DSCAML1, ALDH1L2, SUGT1, GRAMD2B, MT1X, KHDRBS3, PLEKHA5, CRISPLD2, ZSWIM5, KLF15, ENOX2, EIF4B, SIDT2, OTUD3, PALS1, NFKBIZ, PDIA6, GRIK3, BMPR2, HAS2, PEX12, EBF2,
GAL3ST4, SCN9A, GRIK2, PGAM5, GPR65, RAPGEFL1, CCSER1, EZR, OR6A2, PTMA, PPP1R10, TIAM1, SLC25A14, SCOC, EML1, BHLHE40, RHBDL2, LEKR1, PDE8A, BEND4, ZNF80, POLQ, MGA, ACSL1, BNC1,
ATP6V1G1, XPR1, DLAT, CABIN1, MASP1, VPS54, CHD9, FERMT2, SALL1, DDHD1, NRP1, MACROD2, PRKD1, PTHLH, MYH9, SLC6A1, EVA1C, HNRNPA0, MAN1C1, GPR180, CNBP, COPS7A, BPTF, LAMC1, CELF4,
IGSF3, CEBPB, CD44, RBMS1, FBXO11, NDC1, CRISPLD1, ANK2, UST, LAMP2, PRKCI, KCTD20, NLGN4X, GRIN3A, FAM131B, CBX1, JCAD, SGMS1, RYBP, DLX5, ARNT2, GPC6, CUX2, SYT4, KIAA0825,
SPAG9, GAB1, ZMYND11, GLIPR1, FOXJ3, GIT1, CDR2, NDST1, CDH6, KIAA1549, CTBP2, SGCD, VGLL4, SLC16A6, VASP, SLC4A10, MIGA1, SLC36A3, PARD6B, VPS37B, RBM41, HEPHL1, GRIK5, IGF1R, STRN3,
FOXG1, NIPBL, IPMK, WWTR1, ENAH, KLF12, KPNA4, AKAP19, UBE2D2, BACH2, DACH1, DCAF5, PITPNM2, CASP3, HOXC8, AP1S3, MEGF11, ITGB8, TET1, EN2, NABP1, SLC7A11, RAD1, CELF2, TBL1XR1,
SREK1IP1, IL15, WIPI2, SATB1, HYCC2, KMT2A, SLC4A4, AASS, PPP1R3F, CCNJ, CDK19, HES5, UBE2W, ZC3H4, KATNBL1, MEF2A, PIK3R1, PDS5A, FGFR1, ZBTB7A, PCNX1, LARP4, DCP1A, ENPEP, FLG2,
CDK5R1, SIN3A, SRSF1, TGFBR1, ERMN, HDAC9, ZFHX3, NFATC3, FGF5, EDARADD, BCL11A, CNNM1, BCL2L11, ZDHHC7, FGF9, RAB11FIP1, PLAG1, SRGAP3, PRKCE, ADAT2, ARHGAP5, MR1, TEAD1, SNX27, BRWD3,
IPPK, PCDH17, SOCS4, ATP13A3, GRM5, HUNK, NAA50, SLC15A2, AAK1, PAX6, SP1, TMOD2, ZNF81, PI15

Gene list: hsa-miR-376a
Link: http://www.targetscan.org/cgi-bin/targetscan/vert_70/targetscan.cgi?mirg=hsa-miR-376a
